Human herpesvirus 4 type 2 FGAM-synthase
Homo sapiens, Enrichr library Virus-Host PPI P-HIPSTer 2020

Set type: human proteins that interact, or are predicted to interact, with a virus or viral protein
Resource: http://phipster.org/

Genes (36):
- APP (amyloid beta precursor protein)
- ATM (ATM serine/threonine kinase)
- BAG3 (BAG cochaperone 3)
- BRCA1 (BRCA1 DNA repair associated)
- CSNK2A1 (casein kinase 2 alpha 1)
- DAXX (death domain associated protein)
- ELAVL1 (ELAV like RNA binding protein 1)
- ESR1 (estrogen receptor 1)
- EZR (ezrin)
- FN1 (fibronectin 1)
- GART (phosphoribosylglycinamide formyltransferase, phosphoribosylglycinamide synthetase, phosphoribosylaminoimidazole synthetase)
- GRB2 (growth factor receptor bound protein 2)
- H3-3A (H3.3 histone A)
- H4C1 (H4 clustered histone 1)
- ITGA4 (integrin subunit alpha 4)
- MDM2 (MDM2 proto-oncogene)
- NPM1 (nucleophosmin 1)
- PFAS (phosphoribosylformylglycinamidine synthase)
- SEPHS2 (selenophosphate synthetase 2)
- SFN (stratifin)
- SQSTM1 (sequestosome 1)
- SRC (SRC proto-oncogene, non-receptor tyrosine kinase)
- STAT3 (signal transducer and activator of transcription 3)
- SUMO1 (small ubiquitin like modifier 1)
- SUMO2 (small ubiquitin like modifier 2)
- TERF1 (telomeric repeat binding factor 1)
- TERF2 (telomeric repeat binding factor 2)
- TP53 (tumor protein p53)
- UBC (ubiquitin C)
- VCAM1 (vascular cell adhesion molecule 1)
- YWHAB (tyrosine 3-monooxygenase/tryptophan 5-monooxygenase activation protein beta)
- YWHAE (tyrosine 3-monooxygenase/tryptophan 5-monooxygenase activation protein epsilon)
- YWHAG (tyrosine 3-monooxygenase/tryptophan 5-monooxygenase activation protein gamma)
- YWHAH (tyrosine 3-monooxygenase/tryptophan 5-monooxygenase activation protein eta)
- YWHAQ (tyrosine 3-monooxygenase/tryptophan 5-monooxygenase activation protein theta)
- YWHAZ (tyrosine 3-monooxygenase/tryptophan 5-monooxygenase activation protein zeta)
